# PROMAZINE

Organism: Homo sapiens
Source: DGIdb

Targets (18):
- CHRM4 (cholinergic receptor muscarinic 4): TEND, TdgClinicalTrial
- ADRA1D (adrenoceptor alpha 1D): TEND, TdgClinicalTrial
- CYP1A2 (cytochrome P450 family 1 subfamily A member 2): DTC
- CHRM5 (cholinergic receptor muscarinic 5): TEND, TTD, TdgClinicalTrial
- ADRA1B (adrenoceptor alpha 1B): TEND, TdgClinicalTrial
- CHRM1 (cholinergic receptor muscarinic 1): TEND, TdgClinicalTrial
- DRD3 (dopamine receptor D3): inhibitor; GuideToPharmacology
- CHRM3 (cholinergic receptor muscarinic 3): TEND, TdgClinicalTrial
- ADRA1A (adrenoceptor alpha 1A): TEND, TdgClinicalTrial
- HIF1A (hypoxia inducible factor 1 subunit alpha): DTC
- CYP2D6 (cytochrome P450 family 2 subfamily D member 6 (gene/pseudogene)): DTC
- CHRM2 (cholinergic receptor muscarinic 2): TEND, TdgClinicalTrial
- HRH1 (histamine receptor H1): TEND, TdgClinicalTrial
- HTR2A (5-hydroxytryptamine receptor 2A): TEND, TdgClinicalTrial
- DRD2 (dopamine receptor D2): inhibitor; GuideToPharmacology, TEND, TdgClinicalTrial
- HTR2C (5-hydroxytryptamine receptor 2C): TEND, TdgClinicalTrial
- DRD4 (dopamine receptor D4): TEND, TdgClinicalTrial
- DRD1 (dopamine receptor D1): DTC, TEND, TdgClinicalTrial
